# mRNA 3'-UTR binding (GO:0003730)

Organism: Saccharomyces cerevisiae
Source: YeastEnrichr library GO Molecular Function 2018
Set type: genes annotated to a Gene Ontology molecular function

Genes (9):
- CTH1 (putative mRNA-binding protein CTH1)
- MIP6 (Mip6p)
- PAB1 (polyadenylate-binding protein)
- PES4 (Pes4p)
- PHO92 (mRNA-binding phosphate metabolism regulator)
- PUF6 (Puf6p)
- RNP1 (Rnp1p)
- SSD1 (mRNA-binding translational repressor SSD1)
- TIS11 (Tis11p)
